1,4-dimethylquinolin-2(1h)-one
Homo sapiens, DSigDB

Evidence: PubChem bioassay activity

Targets (1):
- FGF22 (fibroblast growth factor 22)
